Gene set: DU145-DIGE-CICc12Only
Species: Homo sapiens
Database: Enrichr library Enrichr Users Contributed Lists 2020
Set type: gene lists contributed by users
Resource: https://maayanlab.cloud/Enrichr

Genes (141):
ADNP UBE2C PDRG1 TBC1D4 CRLF3 TPX2 ACBD5 DDAH2 KCTD9 HMG20A NEO1 SUN2 ATP13A1 TAF8 TELO2 ARMC10 PPCDC FIP1L1 NDRG1 NDFIP1 ECSIT LAS1L UQCC3 AKR1C2 QRSL1
SCD PARN KCMF1 VPS37B GNE HSDL1 MEA1 NBAS MNAT1 CNIH4 SETD7 SEMA3C ELOVL5 STX18 DRAP1 DPH5 BSDC1 TIMELESS STAMBPL1 RPAP1 ISOC2 PREB TRMT11 ATP6V1E2 RETSAT
NOM1 AKR1C3 CDK4 RBMS1 NDUFB8 NUP85 TRAPPC4 MET WTAP DYNC2H1 RGS10 HOOK3 RRP12 PREX2 EXOC8 NGDN ATG9A POLE4 FAIM DKK1 CRNKL1 UQCC1 BIRC2 DOCK7 BLOC1S6
CHMP7 IFT20 CHD3 GSTZ1 RPIA KDELR1 TRIM56 ABHD11 PDXDC2P LRSAM1 DNAJC2 NCAPH TRMT1L GTF2E2 LIG4 PAF1 PLCH2 MYO6 ATP2C1 GTF2H1 EPN1 GALM ASB6 CHERP SAMHD1
AKT1 CHAF1B MRPS34 PPOX PPM1B SDF2 DRG2 TAX1BP1 FNDC3B TP53 PURA AKR1C1 DCAF8 NELFE AKR1C4 WRAP53 HSPG2 ARIH2 FCHO2 HMOX1 MAPKAP1 CCDC22 DDX20 CD70 AZGP1
SLC44A1 MRPL17 PDP1 RIF1 MRPL10 LAMB3 TOR4A PSME4 NUP50 XTBD1 PDXDC1 MB21D2 GPATCH4 CENPF TNFAIP8 ALKBH5
